# Spondyloepimetaphyseal dysplasia, aggrecan type

Organism: Homo sapiens
Source: Orphanet rare diseases and associated genes

Spondyloepimetaphyseal dysplasia, aggrecan type is a new form of skeletal dysplasia characterized by severe short stature, facial dysmorphism and characteristic radiographic findings.

Associated genes (1):
- ACAN (aggrecan): disease-causing germline mutation(s), PMID:19110214

Identifier: ORPHA:171866
Parent terms: is a Spondyloepiphyseal dysplasia and spondyloepimetaphyseal dysplasia; is a Proteoglycan-related bone disorder
